Organism: Saccharomyces cerevisiae S288C
Source: Saccharomyces Genome Database phenotype annotations

Genes whose perturbation gives this phenotype (61):
- GON7 (chromatin DNA-binding EKC/KEOPS complex subunit GON7): null, systematic mutation set, mitophagy induced by starvation PMID:24530295
- GCN5 (histone acetyltransferase GCN5): null, classical genetics, activation of mitophagy in the null comparable to wt cells treated with rapamycin; assayed by GFP-At PMID:40725162
- MRX14 (mitochondrial 54S ribosomal protein bL34m MRX14): null, systematic mutation set, mitophagy induced by starvation PMID:24530295
- CLG1 (Clg1p): null, systematic mutation set, mitophagy induced by starvation PMID:24530295
- VMA3 (H(+)-transporting V0 sector ATPase subunit c): null, systematic mutation set, mitophagy induced by starvation PMID:24530295
- YCL001W-A (uncharacterized protein): null, systematic mutation set, mitophagy induced by starvation PMID:24530295
- SPT20 (Spt20p): null, systematic mutation set, mitophagy induced by starvation PMID:24530295
- IMG1 (mitochondrial 54S ribosomal protein bL19m IMG1): null, systematic mutation set, mitophagy induced by starvation PMID:24530295
- AIM25 (Aim25p): null, classical genetics, increase in the processing of Idh1-GFP, a measure of mitophagy flux PMID:27922823
- COX5A (cytochrome c oxidase subunit Va): null, systematic mutation set, mitophagy induced by starvation PMID:24530295
- MOT3 (Mot3p): null, systematic mutation set, mitophagy induced by starvation PMID:24530295
- GSH1 (glutamate--cysteine ligase): null, systematic mutation set, mitophagy induced by starvation PMID:24530295
- RSM22 (tRNA methyltransferase RSM22): null, systematic mutation set, mitophagy induced by starvation PMID:24530295
- YNR025C: null, systematic mutation set, mitophagy induced by starvation PMID:24530295
- CYS4 (cystathionine beta-synthase CYS4): null, systematic mutation set, mitophagy induced by starvation PMID:24530295
- AFT1 (DNA-binding transcription factor AFT1): null, systematic mutation set, mitophagy induced by starvation PMID:24530295
- CIN8 (kinesin motor protein CIN8): null, systematic mutation set, mitophagy induced by starvation PMID:24530295
- ACF2 (endo-1,3(4)-beta-glucanase): null, systematic mutation set, mitophagy induced by starvation PMID:24530295
- CYT2 (cytochrome c1 heme lyase CYT2): null, systematic mutation set, mitophagy induced by starvation PMID:24530295
- MRPS9 (mitochondrial 37S ribosomal protein uS9m MRPS9): null, systematic mutation set, mitophagy induced by starvation PMID:24530295
- VPS13 (membrane morphogenesis protein VPS13): null, classical genetics, 5-fold increase in mitophagy in the presence of nitrogen and a further 3-fold increase in during nit PMID:27280386; null, classical genetics, nitrogen starvation, increased mitophagy relative to wt in nitrogen starved cells; based on vacuolar delivery and cleavag PMID:32690699
- PIF1 (DNA helicase PIF1): null, systematic mutation set, mitophagy induced by starvation PMID:24530295
- HAP4 (transcription factor HAP4): null, systematic mutation set, mitophagy induced by starvation PMID:24530295
- SPT7 (SAGA histone acetyltransferase complex subunit SPT7): null, systematic mutation set, mitophagy induced by starvation PMID:24530295
- ETR1 (enoyl-): null, systematic mutation set, mitophagy induced by starvation PMID:24530295
- PHO85 (cyclin-dependent serine/threonine-protein kinase PHO85): null, systematic mutation set, mitophagy induced by starvation PMID:24530295
- HFI1 (Hfi1p): null, systematic mutation set, mitophagy induced by starvation PMID:24530295
- RPL1B (60S ribosomal protein uL1 RPL1B): null, systematic mutation set, mitophagy induced by starvation PMID:24530295
- CBP4 (Cbp4p): null, systematic mutation set, mitophagy induced by starvation PMID:24530295
- RSM19 (mitochondrial 37S ribosomal protein uS19m RSM19): null, systematic mutation set, mitophagy induced by starvation PMID:24530295
- MRPL49 (mitochondrial 54S ribosomal protein bL21m MRPL49): null, systematic mutation set, mitophagy induced by starvation PMID:24530295
- DEF1 (DNA damage-responsive RNA polymerase-degradation factor DEF1): null, systematic mutation set, mitophagy induced by starvation PMID:24530295
- SSQ1 (Hsp70 family ATPase SSQ1): null, systematic mutation set, mitophagy induced by starvation PMID:24530295
- ADA2 (chromatin-binding transcription regulator ADA2): null, systematic mutation set, mitophagy induced by starvation PMID:24530295
- RPE1 (ribulose-phosphate 3-epimerase RPE1): null, systematic mutation set, mitophagy induced by starvation PMID:24530295
- PIL1 (lipid-binding protein PIL1): overexpression, classical genetics, nitrogen starvation, significant increase in the amount of free GFP generated in a Su9-DHFR-GFP processing assay PMID:36162502
- LAT1 (dihydrolipoyllysine-residue acetyltransferase): null, systematic mutation set, mitophagy induced by starvation PMID:24530295
- PRM7 (pheromone-regulated protein PRM7): null, systematic mutation set, mitophagy induced by starvation PMID:24530295
- DEP1 (Rpd3L histone deacetylase complex subunit DEP1): null, systematic mutation set, mitophagy induced by starvation PMID:24530295
- VMS1 (Vms1p): null, classical genetics PMID:21070972
- HMI1 (ATP-dependent 3'-5' DNA helicase): null, systematic mutation set, mitophagy induced by starvation PMID:24530295
- PTC7 (type 2C protein phosphatase PTC7): overexpression, classical genetics, non-fermentable carbon source | stationary, increased accumulation of free GFP, using GFP-Om45, a mitochondrial protein, in cultures grown on a  PMID:28357388
- BUG1 (Bug1p): null, systematic mutation set, mitophagy induced by starvation PMID:24530295
- SFP1 (zinc-coordinating transcription factor SFP1): null, systematic mutation set, mitophagy induced by starvation PMID:24530295
- YDL012C (uncharacterized protein): null, systematic mutation set, mitophagy induced by starvation PMID:24530295
- RIM1 (Rim1p): null, systematic mutation set, mitophagy induced by starvation PMID:24530295
- SSH1 (Ssh1p): null, systematic mutation set, mitophagy induced by starvation PMID:24530295
- YBL053W: null, systematic mutation set, mitophagy induced by starvation PMID:24530295
- ATG32: overexpression, classical genetics, upon shift to starvation medium PMID:19619495
- BEM2 (GTPase-activating protein BEM2): null, systematic mutation set, mitophagy induced by starvation PMID:24530295
- GAL11 (Gal11p): null, systematic mutation set, mitophagy induced by starvation PMID:24530295
- RRD1 (peptidylprolyl isomerase RRD1): null, systematic mutation set, mitophagy induced by starvation PMID:24530295
- COQ2 (4-hydroxybenzoate octaprenyltransferase): null, systematic mutation set, mitophagy induced by starvation PMID:24530295
- BUD25 (Bud25p): null, systematic mutation set, mitophagy induced by starvation PMID:24530295
- KGD1 (alpha-ketoglutarate dehydrogenase KGD1): null, systematic mutation set, mitophagy induced by starvation PMID:24530295
- PPT2 (holo-): null, systematic mutation set, mitophagy induced by starvation PMID:24530295
- MRPS5 (mitochondrial 37S ribosomal protein uS5m MRPS5): null, systematic mutation set, mitophagy induced by starvation PMID:24530295
- TPD3 (protein phosphatase 2A structural subunit TPD3): null, systematic mutation set, mitophagy induced by starvation PMID:24530295
- VPS1 (dynamin-like GTPase VPS1): null, systematic mutation set, mitophagy induced by starvation PMID:24530295
- UBX3 (clathrin-mediated endocytosis regulator UBX3): null, systematic mutation set, mitophagy induced by starvation PMID:24530295
- COA1 (Coa1p): null, systematic mutation set, mitophagy induced by starvation PMID:24530295

Phenotype: mitophagy: increased
A form of autophagy selective for mitochondria that occurs in response to starvation, damage or during a shift in environmental conditions. The process can be further subdivided into micromitophagy, the engulfment of a cluster of mitochondria at the vacuole surface, and macromitophagy, the sequestration of individual mitochondria by a double-membrane vesicle, followed by fusion with the vacuole.
